GO term: regulation of progesterone secretion
Species: Gallus gallus
Database: Gene Ontology annotations
Description: Any process that modulates the frequency, rate or extent of progesterone secretion.
Identifier: GO:2000870
Parent terms: is a regulation of female gonad development; is a regulation of steroid hormone secretion
Regulates: regulates progesterone secretion
Child terms with annotated genes: positive regulation of progesterone secretion (3)
Aspect: biological process
Evidence codes: IEA electronic annotation

Genes annotated directly (1):
- GDF9 (growth differentiation factor 9): involved in, IEA

Further genes annotated to more specific terms (3):
- LEP (leptin)
- BMP4 (bone morphogenetic protein 4)
- BMP7 (bone morphogenetic protein 7)
